Organism: Saccharomyces cerevisiae S288C
Source: Saccharomyces Genome Database phenotype annotations

Genes whose perturbation gives this phenotype (6):
- FAB1 (1-phosphatidylinositol-3-phosphate 5-kinase): gain of function, classical genetics PMID:11950935; activation, classical genetics, significant increase in the levels of PI3,5P2 relative to wt (0.24 units compared to 0.04 units) und PMID:16492811; activation, classical genetics, significant increase in the levels of PI3,5P2 relative to wt (0.68 units compared to 0.04 units) und PMID:16492811
- VPS34 (phosphatidylinositol 3-kinase VPS34): activation, classical genetics, sodium chloride (1.8M), further elevation in PI(3,5)P2 levels, that are transiently increased in wt during hyperosmotic shoc PMID:33237833
- SAC1 (phosphatidylinositol-3-phosphatase SAC1): null, classical genetics, 2.5-fold increase relative to wildtype PMID:10224048
- FIG4 (phosphatidylinositol-3,5-bisphosphate 5-phosphatase): reduction of function, classical genetics, 3-fold increase relative to wt PMID:11950935; reduction of function, classical genetics, basal levels of PI3,5P2 are elevated relative to wt PMID:16492811; null, classical genetics, sodium chloride (0.9M), 2-fold elevation of basal levels of PI3,5P2 relative to wt PMID:32583743
- ATG18 (phosphoinositide binding protein ATG18): null, classical genetics, 5–10 fold increase in PtdIns(3,5)P2 levels compared to wt cells PMID:15103325
- VAC14 (Vac14p): reduction of function, classical genetics PMID:19037259

Phenotype: chemical compound accumulation: increased (1-phosphatidyl-1D-myo-inositol 3,5-bisphosphate)
Parent terms: is a chemical compound accumulation: increased
